# MRPL40

Organism: Homo sapiens
Source: Harmonizome dataset Pathway Commons Protein-Protein Interactions
Set type: interacting protein
Association: protein-protein associations from low-throughput or high-throughput protein-protein interaction data
Measurement: association by data aggregation

mitochondrial ribosomal protein L40. Mammalian mitochondrial ribosomal proteins are encoded by nuclear genes and help in protein synthesis within the mitochondrion. Mitochondrial ribosomes (mitoribosomes) consist of a small 28S subunit and a large 39S subunit. They have an estimated 75% protein to rRNA composition compared to prokaryotic ribosomes, where this ratio is reversed. Another difference between mammalian mitoribosomes and prokaryotic ribosomes is that the latter contain a 5S rRNA. Among different species, the proteins comprising the mitoribosome differ greatly in sequence, and sometimes in biochemical properties, which prevents easy recognition by sequence homology. This gene encodes a 39S subunit protein. Deletions in this gene may contribute to the etiology of velo-cardio-facial syndrome and DiGeorge syndrome. [provided by RefSeq, Jul 2008] (NCBI Entrez Gene Database, 64976)

Genes (657):
LRPPRC ATP5PD NOP16 MAP1S APC2 SLTM MRPL48 PLCD3 SDAD1 MRPL58 ACOT9 ERAL1 HSPA9 TOP1 HK1 AKAP8 H1-5 SLC27A2 MRPL17 EIF3H RASSF1 MRPL43 RPL26L1 MRPS7 DLST
SYNE1 RPS9 TUFM MRPS24 MRPS21 ECH1 MCAT MCU ANXA2 PMPCB UTP23 HNRNPH1 RPL8 SLIRP U2AF1 YARS2 TSR1 PPP1R10 GTF3C2 ERLIN2 GTPBP10 DAZAP1 NOM1 MICU1 TRMT112
PDK3 FARS2 PKP3 MAP1B SSB SYNCRIP FBL RPL36A ALDH18A1 SDHB RPL21 DLD LARS1 SARS2 RTRAF BCAS2 CNP RTCB UBC ZNF787 EIF3C COX14 HNRNPCL1 MRPS34 HNRNPM
SCFD1 ATP5MG DDX56 RPS6 ATP6V1D SLC25A4 PMPCA IGF2BP3 RPS3 IARS1 RPS4X LSG1 VDAC1 AARS2 POLR2B UQCRC2 MAX NOP56 RCC1L C19orf53 NDUFS2 TIMM21 HNRNPA0 MRPL10 RRP12
RSL1D1 DDX5 TFB1M CHCHD1 EFTUD2 RBMX NDUFAF3 RARS2 XRCC5 MAGT1 MRPS6 MRPS15 ZC3H4 DPY30 PARP1 RPS24 CEP57 XRN2 RASSF2 DDX27 MRPL24 RBM3 RBM39 RPS10 DHX15
RPL23 POLRMT EXOSC6 HNRNPL SHMT2 RASSF3 H1-2 ILF3 LETM1 TIAL1 RDH13 MPHOSPH10 MRPL20 ME2 APLF RPL35 TRIM29 ATP5PB ATP5F1D PRMT1 RIBC2 GRSF1 RPS26 CPSF2 OXA1L
RPL27 ACLY PABPC3 TFAM LSM7 NOC3L LRRC59 ZC3HAV1 LARP4 NARS1 HSPD1 POP1 RPL18 USP39 DDX1 PABPC1 MRPS18A UPF2 MRPL21 RPS17 KPNB1 AFG3L2 RPL19 CAVIN1 TARDBP
LARP1 AP2M1 HNRNPU HACD3 SUPV3L1 HNRNPH3 CPSF6 AHNAK RPS25 RPL7A MRPS10 RBM27 NOC4L CAPRIN1 IQGAP1 CTCF UQCRC1 PYCR2 SNRPD2 MRPS27 YBX1 MRPS16 MRPL15 EIF3E UBA52
MRPL46 TAF1 ALDH2 PNPT1 ATP5F1A SDHA SSR4 ABCB7 SND1 SFPQ PRDX4 HADHB VDAC3 RPL26 PUSL1 FXR1 EIF2S2 FUS SLC25A13 MPV17 MRPL54 GLDC MICU2 RPLP2 PABPN1
RPL31 POLDIP3 RPL6 MGME1 NOP14 U2SURP GTF2I NONO POLR2H SNRPD3 NDUFA9 LYAR PRPF3 API5 SRP9 EEF1E1 SART1 RPL4 SNRNP200 TRIM28 RBM19 RPL23A POLR3C CHD3 HADHA
TBL2 GLUD1 SLC3A2 KPNA2 MCM3 SRSF11 DNAJA3 HDHD5 MRPS2 KHSRP SRSF4 EHHADH DDX18 MRPL49 MRPL14 SF3B1 DDX17 DNAJC9 MRPL41 RBM15 NUCLEOLIN FIP1L1 CPT1A EIF3M TRMT10C
EXOSC5 RPN1 CAVIN3 NME4 TEFM RPS14 MRPL16 FMR1 GRPEL1 MMUT CPSF7 DHX9 PTCD1 HNRNPR NAT10 DDX54 SLC25A10 ELAVL1 RPS15 FASTKD2 NARS2 SUB1 PRDX5 DDX6 STOML2
YBX3 RPL22 NAA38 PCCB TCOF1 XRCC6 ATAD3A RBFA YME1L1 TRMT61A EMG1 GTF3C4 CKAP4 MATR3 NCAPD3 EIF2S3 CSTF3 HSPA8 CCDC86 MRPL12 SFXN1 RPL3 GNL3 GEMIN5 SLC25A5
DDRGK1 KARS1 PUM3 RBM42 MRPL18 SMIM20 BCLAF1 HNRNPK LONP1 NOA1 SNRPC MRPS11 UTP14A SRP14 MRPS17 AGK RPUSD3 MTREX MRM3 MRPL39 MRPL50 RPL5 FLAD1 PHB1 NSUN2
PUF60 OAT MRPL27 EIF4H DAP3 ACADVL C1QBP MRPL23 CPSF1 DHX30 NOC2L POLR1C RPL27A POLR1G MRPS18B MRPS35 RPS28 MRPL42 DDX28 EIF3D PCBP2 LIN7C SF3B5 FUBP3 PRPF19
ACAD9 NDUFS8 FUBP1 UFL1 LAMA5 SF3B3 STRAP CDC5L CPT2 MPG HLA-B TFB2M QARS LSM2 DHCR24 SLC25A1 RPL38 HNRNPA2B1 EPRS1 SRSF5 PNPLA6 TARS2 MRPS22 NDUFV1 HNRNPA1
SUCLA2 MCM5 RPL15 MRPL37 DDX3X EIF3G MRPS26 USP10 METTL17 SSBP1 AIMP1 HNRNPC IMMT MYC GNL2 RALY G3BP1 SRSF2 MTG1 NOP53 HNRNPA3 DDX50 FAR1 HNRNPDL ZCCHC3
MRPL4 RPS13 HNRNPAB COQ8A MARCKS RPSA TMLHE COX4I1 MYBBP1A CIRBP TRMT6 RPS11 PNO1 H1-10 MRPL19 PGAM5 RBM26 MRPL11 AUH CMC1 HP1BP3 RPL17 ESF1 ZFP91 SNRNP70
SNRPB2 RASSF5 CETN2 MRPS31 MRPS9 MMS19 TWNK MRPL28 HSD17B10 H1-3 MTIF2 EIF3L MRPL13 SRSF3 S100A10 FAM120A MRPS28 BYSL RPS7 ALYREF MRPS5 TSLIG3B MRPS25 SURF1 NDUFS1
NIPSNAP1 SLC25A11 HNRNPF ISCA1 EWSR1 EIF3F BMS1 PLRG1 SNRPD1 SRSF6 PLK1 DBT ESYT1 U2AF2 DDX21 SLC1A3 HNRNPUL2 ALDH1B1 GPATCH4 POLDIP2 HPSE CHCHD2P9 PTBP1 ATP5PO VARS2
EIF3B PUS1 RPUSD4 KRR1 DARS1 MMAB NDUFA13 RPS3A HSD17B4 AIMP2 MRPL52 HEXIM1 EIF2S1 MCCC2 SERBP1 PRKDC RPS15A CLPX RARS1 MRPL32 USP44 DNAJC13 SERPINH1 IGF2BP1 SGPL1
MRPL55 ZMPSTE24 TUBB AASS SF3B2 MALSU1 TMEM223 MRPL47 HDLBP G3BP2 MRPL22 NOP9 PTCD3 UTP3 MARK2 MRPL51 TAP1 DKC1 ASPH GTF3C1 GTF3C5 MRPS14 ATP5F1B AIFM1 ZC3H15
POLR2A MRPS12 RPS12 PRPF6 LSM6 PES1 THRAP3 RPS18 MTRES1 RPS27 DDOST ZNF326 AKAP1 ECI1 RPS29 FGFBP1 EIF3K SOX15 POLR1A MRPL9 HSPA1B GRWD1 RPS8 SLC25A18 UQCRFS1
RALYL KHDRBS1 TJP1 ATAD3B PRORP SUCLG2 NGRN MRPL38 RBM14 MRM1 NDUFS3 SLC25A3 MRPS23 RPS2 RPS23 EIF4B MRPL1 STK3 STK4 IGF2BP2 GADD45GIP1 PRPF31 MRPL3 MTPAP FASTKD1
MRPL2 MOV10 MBL2 SRPRB RPL32 SLC25A6 DIS3 PHB2 ETFA SLC25A12 MRPL44 RPL24 THNSL1 SNRPA1 ALDH1L2 MOGS ILF2 EIF3I POLR2G SF3B4 NUDT21 CSDE1 ATP5F1C DDX47 MRPS30
MRRF SREK1 RPL10 POLR2E MARS1 PRPF4 SAV1 HNRNPD POLR2C NSUN4 TAF15 H4C6 LSM3 ESYT2 TRUB2 RPL36 SUCLG1 POLR2I CHCHD2 NAP1L1 KCTD12 HARS2 PARS2 EIF3A MTDH
MRPL53 CDC42 CTNND1 TMEM214 HMGB2 EPB41L1 PSPC1

Link: http://www.ncbi.nlm.nih.gov/gene/64976
